Organism: Homo sapiens
Source: Harmonizome dataset Heiser et al., PNAS, 2011 Cell Line Gene Expression Profiles (part 2 of 2)
Set type: cell line
Association: gene-cell line associations by differential expression of gene across cell lines
Measurement: gene expression by microarray

High expression, continued:
SOSTDC1, DEFB108B, LORICRIN, KLHL15, MAGEA8, PCID2, SF3B2, P2RX3, MLNR, TIMP4, ADCYAP1R1, INA, RHCG, SCO1, UGT2B4, ADORA2B, OR1S1, CYP2C8, SNX22, RAMP2, TRIM8, ARHGEF7, SIRT7, OR7D4, FLNC,
HSPB3, MRPS34, FEV, TAF4, SOHLH1, SERPINB13, ILF3, ATP5MG, S100A2, SV2A, IL1A, BCHE, CACNA1S, SLC22A2, ABI3BP, TSPAN32, ERLIN1, SAR1A, TCERG1L, CLEC4GP1, COL13A1, PDE4C, SAFB, PYGM, GATD1,
SGTA, DUOX1, TFF2, SIGLEC15, FGF19, ATAD3A, ID1, ARHGDIG, EXOSC10, SEC14L5, LDHAL6B, PISD, CCDC137, DDX21, ODAD1, CCDC68, TPH1, CDH16, OR2AT4, SACK1H, CDH22, NAALAD2, CDK4, TYK2, PRCD,
TUBA8, NAGPA, SLC22A12, ARR3, AIRE, PAPLN, KCNA6, UTP4, GPR82, RRP1, LOXL3, CTCFL, SPART, NR1H2, ARTN, COX8C, USP7, TMEM177, A3GALT2, MARK1, CD200, PRDX3, ST8SIA3, ZNF200, NOB1,
OR10R3P, SOX8, TRPA1, DUOX2, ARL6, RXFP1, TMEM41A, PSMB6, PRNP, UBQLN3, GCDH, CD5L, IL22RA1, H2AC8, HCFC1, COL4A3, REG3G, PTCH2, NOL6, FOXL1, RIN1, PRPSAP2, DDX50, DRD4, AKR1C1,
ALDOC, OR11H4, IFNA6, LIMD2, PLAG1, ASB11, RNASEH2C, FMO2, GPR156, EFNB2, PTPRN, COL7A1, KRT35, CKB, SARS2, LCE1A, RCVRN, ZC3H12D, FDX1, KLHL31, RBPMS2, KIF2B, HES7, ZNF140, CLNS1A,
GPX6, VAMP3, B4GALNT1, CD40, CCKAR, PSMB2, H2AC1, OR6W1P, DPF1, BTRC, DEFB106A, PRAMEF15, DISP2, TNFRSF4, CD3G, NDUFB8, NKX2-6, ACTL6A, CTAG1B, CASP8, SEMA3G, ARSL, TNNT3, CIP2A, CFHR4,
SYS1, EDARADD, FOXN4, COL22A1, MTG1, NKX6-1, MPZL2, LILRA6, FER1L5, C8G, OLFM3, COL4A1, ZNF366, CALN1, SLC22A8, MRPS30, HOXB9, AKR1C2, LGR4, SLC7A13, PGA5, OR8D2, JCAD, SLC22A7, PLXNA1,
LRRC8A, NPY, NIP7, ZSCAN1, SIT1, ERAL1, HEY1, SIX2, KRT76, HOXA6, ICMT, ANKFY1, DRD3, HM13, MT3, HES3, GUCA1B, PRDM12, ZNF512, OR2C3, TRBC1, CD300LF, TRAPPC1, HABP2, TFIP11,
ANKRD10, C1QB, NHLH1, GPT, MEGF11, GFAP, CHRNB3, LUZP1, KCNK16, FASTKD3, ALG10B, DEFB124, ZFP64, ZNF80, AMPD3, MOS, DMD, PNMA3, FES, GDF10, KCNK13, ADAMTSL2, CCDC57, TRPM5, TMEM82,
FCN1, SHOX, CASP10, TNFSF8, FAM43B, RTL1, MYO1B, SEC24C, EMX1, GALR3, IGLV3-21, TPX2, CNMD, GIMAP5, MRPS2, SLC7A11, HIF1AN, TXNDC8, OAF, ALG9, ENPP6, ITGB4, SLC17A6, MLC1, KCNN1,
SF1, MAP6D1, PEX10, AKR1C3, PAQR3, DEFB125, GLUD2, BAG3, SCN3B, HSPA14, DHODH, CNTN1, CDX4, ANKRD45, RSL1D1, CRX, MPO, CRY1, TRAPPC4, CCRL2, OR52B6, KRT82, TMPRSS11D, KCTD5, UTS2R,
DTD1, DUSP7, FZD9, H1-9P, GCN1, TRDN, TEAD1, RASA3, DSCR10, INMT, FBXO24, PDRG1, INPP1, CDC37, TNFRSF18, PCOLCE2, CILP, SPAG11A, NIBAN3, ADAM7, IGHD, OPCML, MED17, GGN, CACNA1E,
HS6ST2, HIF3A, CD177, LRRC20, USH1G, MAPRE1, CKAP4, KIF11, RUVBL1, USH1C, BARHL2, NR1H4, NUP35, PAX5, ITGA2, LEFTY1, CD300C, PSMC3, NT5DC3, GIMAP6, PANX3, OR6C2, POLL, CDK2AP1, HTR1D,
SQOR, IGLV5-45, ALDH16A1, SCTR, ZFYVE27, ANK1, CSTF2, MTMR2, PYY, KRT74, ARX, RAPGEF3, ART4, TRIM49, APOC1, DNM1L, NPW, PLD4, PCDHGA1, CCL20, TARBP2, RBM10, IKZF5, RPN1, MAGEB18,
JAML, CHEK1, BOLL, SFN, CYP4F2, NUDT1, GP9, FAM47A, FAM124B, AVEN, MLX, OR2T35, TRPM3, ABHD3, OR5L2, PSME3, RPRML, MLXIP, ABCF1, ACTR5, DDX11, C9, STRAP, MCHR1, GUCY2F,
ATP10D, RANBP3, SCT, POLE3, SPRYD4, EIF6, ZWINT, IL17D, ZNF600, WFDC8, LGI4, SINHCAF, H1-7, MYO1F, SLC25A28, MYH1, DNAJC5B, TLL2, FAM90A25P, PGA3, GML, JPT1, MCOLN1, COL9A1, ST8SIA5,
OR2B11, LRRTM1, GABRA1, TMEM52, PSMC5, OR5H1, IGF2BP2, NSUN6, FGF20, NMT2, WDFY2, RPLP2, BLCAP, FOXC1, RPUSD3, ZNF442, OAS3, ADGRG3, FAM131C, SLC7A5, ENPP7, SALL1, FAM47B, ZNF536, FTCD,
EHF, ALDOB, CCDC134, MRTO4, ZNF135, SFTPB, WFIKKN1, TUBB2B, FOXB2, ADCY7, PTGFRN, MRGPRF, GJB1, ZNF593, SLC8A2, CBLIF, ICAM5, DNM2, PSMC4, MYCNOS, AGXT, TNFRSF12A, CHST10, SF3A1, TNPO2,
ZNF480, DNMT1, NRN1L, CCKBR, PGAM4, DEFB130A, PSRC1, AURKC, KLHL30, SBNO1, COMMD5, HBM, C1QTNF2, MED26, ZDHHC16, OR4D1, MALL, USP13, CRKL, BARHL1, CBR3, KMT5A, ALG12, ADAMDEC1, SMAD9,
COL10A1, H2BP1, LGALS7, OR52L1, DEK, CST7, XKRYP7, TTLL10, DPP9, TINAGL1, GAL3ST4, EYA3, H2BC3, CDC42EP5, SNAI3, HSPA12B, NAT9, DLL3, TFDP1, PCGF6, TTBK2, TMPRSS5, AFG2B, SOX14, DUX4,
GZF1, CSTF3, MIX23, CCNQ, MAGEC3, APLP2, AUP1, BAHD1, HTRA3, ENG, LIPM, DICER1, CYP4A22, SLC61A1, SYT2, ABCB11, TRIM16L, HCK, FGF22, ITGB1BP2, PABPN1, ZNF784, SHF, CARS2, OR4X2,
CLDN19, MAPK13, NUP88, KRT84, PSMB7, VN1R4, RPL21, IL21R, SH3GL1, RPS13, ANKRD22, FOXD1, MRPL48, PRCP, OR2AP1, DOLPP1, MYL6B, RPAP3, EPHA2, CDCA4, RBPJL, XPNPEP1, PHLDA1, IVD, AURKAIP1,
EEF1E1, TUFM, GMEB2, SRPK3, KRTAP4-9, GRM2, GPR15, HAND2, PIK3CD, EIF4G1, COL11A1, CHRNA4, IL2RB, TSPYL5, NUDT15, LILRA2, GZMM, SRP68, CPLX4, LENG1, DNASE1L3, THAP3, DCT, CRYBA1, ZNF503,
POLR2E, CDCA3, HPR, LRRIQ1, TRARG1, ATP2B3, CASR, RNF34, PRAP1, PRAMEF19, VSIG8, LGALS3BP, POLD3, ARL13B, MARK3, MAEL, DCLRE1C, PLCB3, NANOS2, WDR86, ADPRH, COX19, DDOST, PARVB, BRS3,
PNOC, IGHG2, KCNG2, PIGL, CLDN7, FGF4, H2BC26, GABRA6, H1-5, SIGLEC10, AMBN, PRDM4, CACNA1F, RPS25, ZNF155, CDCP1, KIRREL3, LCN1, KPNA3, SEPHS1, CYP8B1, IL4R, SMCR8, OPRL1, OR4F3,
PRNT, AHSG, ZNF770, CDC6, DGAT2L6, CHST7, SENP2, CLRN3, LDHB, MAPK8IP1, EBNA1BP2, DUXA, PURG, FCER1A, DACH2, OR51T1, CMTM7, DEFA4, YIPF2, GBX1, GSTP1

Low expression (1076):
TBCEL, CAPNS1, CGGBP1, PDE6D, PCMTD1, RBM5, NUB1, LAPTM4A, PUM2, TRPM7, TANK, SUMF1, GATAD2B, ZFYVE1, BNIP3L, RFX5, GLT8D1, NIPSNAP2, VPS13B, LAMB2, NBEAL1, MAP2K5, RHOA, TMEM59, NUCKS1,
SUCLG1, KIAA0319L, TCAF1, TMBIM4, MEF2D, DTWD1, PDHB, ATG10, SETDB2, KRCC1, UFC1, GSTK1, ACTR1B, RO60, RNF146, LMBR1, SERINC1, CASD1, PHF21A, PEX11B, RNF213, KLHL24, PANK3, NDUFB1, CCNI,
SUCLG2, MXD4, HBP1, AIG1, GCC2, BBS9, PIK3R3, IMMP2L, PLPP6, SPINT4, AP4E1, AP3S2, PCCA, USP4, CDKL3, CCDC92, SOS2, OPN3, AGGF1, R3HDM2, WDTC1, OMA1, ZYG11B, NDUFS2, COMMD3,
DPP8, HMBOX1, LYRM1, POLR3GL, FASTK, RAB27A, RAB11A, TMF1, RNF181, IRAK4, HDHD2, SLC25A40, ATP5ME, DYNC2I1, CDCA2, TBC1D9, STYXL1, DCP1A, KCTD18, TOP2B, SCAMP1, ZMAT2, ZFYVE16, ANXA4, ZNF217,
SAP30L, HADH, ACOX3, RNF103, IMMT, HPS3, NCSTN, HERC1, THBS3, H6PD, IL13RA1, TMEM128, RBM6, YIPF1, GALNT11, FAM78A, NFIB, COG7, PCBD2, RNF123, STAU2, HEATR5A, VPS13C, BRD8, PEX1,
GLI3, QRICH1, ZDHHC15, LTBP1, BBS4, PCGF3, FBXL20, LANCL1, RNF130, ARL6IP5, CCDC71, RNF14, EIF2AK3, COMMD1, OR8H2, ZNF398, CNOT6, IDH2, VPS41, ZNF397, VPS45, BCKDHA, SLC38A6, TBC1D9B, UTRN,
NCOA2, USP8, TRPS1, ARF4, ARNT, MDM4, SLU7, RAB13, ZBTB10, DEFB127, FDPS, ADCY6, EAPP, XRCC1, EXOC4, TMEM175, HOMEZ, TESK2, ZNF585A, PLD3, QARS, MBD5, VPS36, ZKSCAN1, RNF135,
LDAF1, WIPI1, ZNF146, DAG1, NCOA1, KLHDC2, SEPSECS, KIAA1328, NDUFS1, MMD, RIDA, MTFR1, RAB5A, CCT6B, FBXW8, CYP20A1, INSIG1, WAC, KCTD9, APPL1, FBXL17, RMND5A, EDEM3, GALK2, BMPR2,
CLEC3A, ZBTB37, SLC25A36, JAK2, RAP2A, REPIN1, ASAH1, SCAPER, ULK3, RAB14, PFKFB4, PPOX, ABCD3, PNPLA8, SH3BP2, BCL6, NDUFA2, MSRB2, DMTF1, NUDT6, ZMYM5, ZNF76, STIM1, BMI1, ASXL2,
COQ8B, CALCOCO1, ETHE1, BCAS3, DCTN5, MYO9A, RFX3, VAMP4, ATXN3, ERF, CASP2, USP39, MTMR6, BAAT, ST20, ZNF169, THOC7, CPEB2, CABLES1, RPS27L, ARIH2, SIN3A, PTPRA, NICN1, DCTN4,
NIPSNAP1, SLC66A3, SLC35A4, SCMH1, FNBP1L, MLLT10, CNOT8, PALB2, ZC3H6, DYRK1A, BET1L, PMVK, ACVR1, GTF2IRD2B, SLC11A2, POLR2I, ACTR6, FIG4, SSBP2, LNPK, PHF3, ATXN7, RYBP, TTC32, CTSO,
DCP1B, FAM120C, MAP4, TDRKH, WDR48, SMPX, LRP11, RUFY1, S100PBP, TRIM4, TMEM115, PPP4R2, NEK4, PEX13, LARS1, PPIC, PIGG, ZNF774, HMG20A, DDX1, BCKDHB, DET1, LACTB, TMUB1, SCAMP2,
DNAJB6, TM9SF2, RAPGEF2, CETN3, POLI, ARL15, WBP2, PRRC1, RAB18, PTCD3, ZNF619, TBC1D5, PEX19, SCYL3, ARID4A, OR6Y1, ZNF141, EZH2, FBXO32, RNASE4, MAGI1, LCE1F, PHF7, SENP8, HOXC9,
ZC3H7A, ZNF362, FOXN3, TPM1, PHPT1, IMPACT, ZNF226, IQGAP1, FBXO8, STK25, AKAP9, TRIP11, ING4, IFT74, LAMP2, SPCS1, BRD10, ASH1L, TM2D3, PPCS, SAP30, RIC8A, SLC4A2, ARIH1, GEMIN8,
UPRT, POLR1A, PPA2, TCF12, KRIT1, SREBF2, MRPL19, CTBS, CIAO2A, CLK4, ANKRD44, HMGCR, ADAR, FOXP1, GAB1, GPBP1L1, DHX30, BAMBI, TBC1D14, PCYOX1L, HDDC3, WDFY3, ATAD2B, SUMF2, DNAJC1,
BACE1, DEPDC4, COLEC10, VPS33B, CILK1, COG2, KLHDC1, COPA, PIAS1, NXT2, ARPC3, WWP1, TCTA, ATOX1, COMMD10, CCPG1, CDK5, HEMK1, MED23, OAZ3, TTLL1, MBTPS1, DPY19L4, DENND4A, ANKRD26,
CEP63, SETDB1, ZNF585B, BRD3, ASB7, ZNF430, LYPLAL1, DECR1, MAPK9, SSBP3, GTF2IRD2, TMEM53, UROS, WDR1, ARHGEF9, CHD2, HSD17B4, CTBP1, PAFAH1B3, RABAC1, SCOC, SMARCC1, DTNB, EID1, RAB2A,
LEO1, RCOR3, ZNF431, GTF2I, ZNF354A, UBFD1, ZNF100, LMO4, YME1L1, CRBN, DOP1A, DCAKD, LRRC28, PMS2P2, PBOV1, GLCE, CUL1, GNPAT, CMKLR1, ANKRA2, POGZ, ANGEL2, XPC, UBE3C, NKAP,
HYAL2, IL1R1, DMXL1, DHRS4, ZBED5, UBAC2, PPP1R3B, PGLS, RBM15B, GGPS1, FBXW11, TLCD4, GON4L, FOXRED1, PPM1A, SCAP, OR5K2, SLC30A5, PDCD4, GRHPR, DUT, SNX16, VAV3, SNX15, ERMP1,
CTSK, GALNT1, ZNF654, EXOC1, STX7, HIVEP2, TBCB, SLC30A9, SMARCA2, NIT1, PARP6, GOLGB1, ZER1, PEX7, ACY1, SFT2D3, NIPSNAP3A, PAPSS1, CHPT1, RHEB, ATP9B, CD99L2, DALRD3, LIN37, SCARB2,
HDAC11, CES2, MIER3, TIGD1, KIAA0232, DENND4C, BTBD8, GALNT10, RPP14, NBPF10, ZNF529, ZNF260, ZNF236, SEC61G, ZNF627, NOTCH2, ACTR8, MCEE, IQGAP3, ZNF687, PTP4A2, RAB5B, KLHL27, SIRT3, FMO4,
ZBTB33, CHST5, ATG7, NDUFA6, ATP1B1, SNX14, ELMOD2, HERC3, KLHDC3, WDFY1, CYP2R1, LCORL, INTS3, LNPEP, AHCYL1, DAAM1, PIGB, GRIP1, ST6GAL1, C1GALT1C1, CLCN3, BECN1, COX5A, PIGC, GAK,
CDC73, ZFP30, MPHOSPH8, OR1N2, TXNDC16, ZFAND6, FBXO34, TXNDC11, PNRC1, DTWD2, USP19, ENTPD4, BTD, GSTZ1, ADD1, MTM1, NDUFB3, LARP1, PDCD6IP, ZNF227, RBL2, OTUD7B, SESN1, APEH, RBPMS,
CMTM4, YIPF3, JUND, MYBL1, AZI2, CLMN, SOCS6, PCM1, ZBTB41, PAGE1, ERCC8, AP4M1, MRFAP1L1, MFAP3, SYTL2, QSER1, TRHR, PAIP2, SYTL4, SNX1, CASP8AP2, ACBD5, KCTD13, EDC3, GUSB,
NISCH, WASHC3, DEFB116, MASTL, MTMR3, TMEM116, PIGK, RB1CC1, MND1, ZNF454, REEP4, PIAS3, CYLD, ALAD, ACSL1, GTPBP2, MAN1A1, PGRMC2, ZNF782, MRPL24, GKAP1, SLC9A8, RGS5, RNPC3, MOSPD1,
PIP4K2A, KLF11, OR8U1, SYF2, DHRS4L2, ZNF25, SP7, PPIL3, ANKRD7, PLCB4, ZNF248, WWOX, IBTK, PARD3B, PJA2, CAPZA3, TRIM23, RWDD2A, SCAMP5, ZMYM2, GBA1, CYP51A1, PTTG1IP, ZNF540, CRAT,
RRM2B, MED7, WDR41, CBX5, RAPH1, ZFTRAF1, DNAJC13, PXK, ATXN7L1, LPIN2, TMTC4, ZNF56P, IAH1, KIF13B, KIFAP3, CROT, CPE, BBS2, OPHN1, CPEB4, CKLF, LRFN3, CEBPE, GK2, THRAP3,
REST, TEX264, OSBPL1A, WNK1, ZNF572, IRX5, MINDY1, RPS6KA5, CAPS, PEX6, SIRT4, ITPR1, BLZF1, TTC3, CCDC117, BET1, TTC13, MAGED2, GDPD1, MFSD8, GPR155, SPG11, ALG6, MFAP3L, CHMP2B,
ZNF283, PIGN, EPB41L5, HS1BP3, ZNF24, HDAC5, TMEM135, ZNF623, PAFAH2, OSGIN2, ZNF566, GPR35, ARFGEF1, UQCRC1, MIPEP, SCRN3, HSPA1L, MS4A7, DCUN1D4, TRAM1, TM2D1, S100A13, CD81, SKIC8, STK16,
NDUFB5, LIMCH1, ACTR3B, WWC3, MYO1C, CRYL1, DHCR24, ALDH3B1, PON2, CSAD, CYP2U1, CDC42BPA, FARP1, HOXC4, LYPD6, IDH1, NCAPG2, TFAP2C, MYADM, CNDP2, C5, PTPRJ, ATP6V0E1, DAB2IP, PSMD6,
BCL2L11, SLC46A3, KLC4, CTSD, SAP18, TMEM165, ZNF425, STX18, LONRF1, GARRE1, PLSCR2, ST7L, SKIL, HINT3, FECH, NEO1, AMN1, ITFG1, ALPK1, VGLL4, ZMYM4, NBPF14, NME6, ADAM10, MBTD1,
ABR, IER3IP1, SS18, EIF4G2, SETD7, OSTM1, PRPF8, PDSS2, GOLPH3L, GNE, TK2, GBA2, ZNF449, ARRB1, WDR6, ZBTB7B, IKBKB, ACSM3, LETMD1, TATDN3, UBL7, ATP5MF, CPSF2, ATP6V1C1, MXD3,
KRTCAP2, LGALS13, GSK3A, DISP1, DYM, NARS1, EPS15, KYAT3, ATP6AP2, MAP3K13, LRIG1, MRPS33, PHKB, APPL2, TRIM32, RHOU, SFT2D2, SLC19A2, SLC1A1, TRAPPC6B, ERCC4, TNRC6C, WDR35, ZSCAN2, NMNAT1,
KCTD3, CLYBL, PBRM1, TCP11L2, MOSPD3, CIC, HDX, MGRN1, GOLGA5, SLC39A1, PPP1R7, RASGEF1B, RNF122, SEMA4C, MPI, FBXO33, OR52A4P, VPS53, ZNF383, UAP1, KAT14, TINF2, ARID4B, DLGAP4, IQCH,
B3GAT3, CASK, PTPN12, SLMAP, HIPK1, LIFR, SGSM3, FBXL4, ZMYM6, SPATA6, UBE2V2, IL17RD, INPPL1, ERGIC1, PYGO2, NT5DC1, STXBP3, ZNF138, SLC41A2, SECISBP2, SLC35A1, ZFP90, ALDH9A1, HMG20B, ZFP14,
E2F5, DCTN6, MECR, ZMAT5, PUM1, IFT20, VLDLR, PI4KB, DEFA6, BAP1, PMPCB, ST3GAL4, TSPYL1, MEGF8, DSTN, NAT1, GPR137C, CA5B, PI4KA, PCDHB8, LEPR, EIF4EBP3, RIF1, UBE2Q1, BTBD2,
TLR5, ENPP1, DOP1B, HSD17B6, OR5AS1, MAGED1, TMEM78, GNAI2, ATP6V1B2, SMAD1, DOCK11, NME7, COX5B, OAZ2, UST, HMGCL, RPL30, RETREG2, ZNF567, IFNAR2, SIDT2, PBLD, MAEA, MTX3, AP1G2,
RPA1, CELSR3, BRWD1, SMAD2, TMEM68, MSI2, TSHZ1, RTN3, FBXO22, VPS16, TSC22D4, PRUNE2, NBPF8, TAFAZZIN, FDFT1, ZNF875, COPB2, MARF1, MLYCD, TAF12, MYB, CARS1, MRPS21, LMAN2, SNX13,
SIX5, ARL6IP1, ANP32D, COX7C, UBE3B, RCAN1, SH3BGR, PPFIBP2, CITED2, TMEM50A, POLD4, HSFX1, CYB5A, IL2, SDHC, RERG, OR51I1, ALDH6A1, MUC1, CCDC51, TIMD4, TMEM132A, SNX27, CHCHD2, STAM2,
KHDC4, HHAT, PIK3IP1, ZCCHC2, ZNF382, TFDP2, GLYATL2, TAS2R13, GIN1, POLH, RP9, CCDC126, LMBRD2, TEX9, ACO2, CDKL5, KCTD6, MYO6, RGS9BP, LPIN1, PABIR3, OR6M1, MGP, OR5T3, KCNG3,
SH3BGRL, PIGP, HDAC6, FOXJ3, HEMGN, EVL, IRGQ, RRAGB, SMAD7, ZNF786, GTF2IRD1, NRSN2, TCEAL4, CDC42EP4, CLIC4, GDAP2, RTL8B, GPAA1, CSPP1, ARHGEF6, CCNG1, WDR91, IFT80, FZD4, RPL4,
SLC30A1, KLHL9, PRLR, EIF4E3, ETAA1, KLRF1, AK3, CBLL1, MTR, ZNF676, USP21, TTC12, CCDC28A, AMY2B, EVI5L, ZNF117, CRABP2, SLC67A1, DYNLRB2, MRFAP1, SPATA20, ADGRG2, ZNF677, FANCI, ACOT8,
HLCS, DNASE1, ADAM22, COX7A2, NANOGP1, NQO1, NRDC, BLTP1, AMY2A, PCDHB2, GPAT4, DCTN2, APOD, ZNF526, NAIP, ZNF506, ATP6V0D2, HARS2, OR10G8, UBAP2L, ZNF396, HSD17B7, UQCRB, YPEL2, OSBPL5,
SLC2A12

Gene list: HCC1806
disease: primary acantholytic squamous cell carcinoma (Cell Line Ontology, CLO_0003644)
